Organism: Homo sapiens
Source: miEAA, miRTarBase mature

microRNAs (21):
hsa-miR-4632-3p, hsa-miR-15b-5p, hsa-miR-128-3p, hsa-miR-484, hsa-miR-335-5p, hsa-miR-652-3p, hsa-miR-4663, hsa-miR-708-5p, hsa-miR-320a-3p, hsa-miR-615-3p, hsa-miR-26b-5p, hsa-miR-186-5p, hsa-miR-940, hsa-miR-934, hsa-miR-6746-3p, hsa-miR-610, hsa-miR-196a-5p, hsa-miR-93-3p, hsa-miR-27b-3p, hsa-miR-27a-3p, hsa-miR-106b-3p

microRNA set: KMT2C
